microRNA set: DNA polymerase activity
Species: Mus musculus
Database: miEAA, miRPathDB GO Molecular function mature

microRNAs (3):
mmu-miR-1a-3p, mmu-miR-222-3p, mmu-miR-206-3p
